microRNA set: GABRE
Species: Homo sapiens
Database: miEAA, NPInter mature

microRNAs (13):
- hsa-miR-1202
- hsa-miR-134-5p
- hsa-miR-15b-3p
- hsa-miR-3123
- hsa-miR-3126-3p
- hsa-miR-4252
- hsa-miR-4257
- hsa-miR-4303
- hsa-miR-4311
- hsa-miR-4329
- hsa-miR-542-3p
- hsa-miR-610
- hsa-miR-769-3p
